Organism: Mus musculus
Source: Alliance of Genome Resources disease annotations
Evidence codes: IEA electronic annotation; TAS traceable author statement

Associated genes (1):
- Gdf5 (growth differentiation factor 5): implicated, TAS (Gdf5<Bp-5J>) | implicated via orthology, IEA based on GDF5 (Hsa)

Disease: brachydactyly type A1C
A brachydactyly type A1 has material basis in homozygous or heterozygous mutation in the GDF5 gene on chromosome 20q11.
Identifier: DOID:0110977
Synonyms: BDA1C; brachydactyly type A1, C
Parent terms: is a brachydactyly type A1; is a genetic disease
